# Adrenocortical carcinoma

Organism: Homo sapiens
Source: Enrichr library Rare Diseases GeneRIF ARCHS4 Predictions
Set type: genes associated with a disease
Resource: https://www.ncbi.nlm.nih.gov/gene/about-generif

Genes (200):
CERS2, SERPINA5, ACIN1, MAPKAPK2, H6PD, NDST1, NOMO2, ATXN1L, BCL9L, PACSIN2, PICALM, FAM168B, RXRA, SCAF1, SLC4A2, CDC42BPB, PIEZO1, GASK1B, IL13RA1, ANO6, TBC1D2B, TMEM63B, SMG5, SREBF2, SEC61A1,
SBNO2, NCOR2, CYP17A1, NUMA1, RHOB, SLC12A4, INPPL1, FOXO4, GLUD1, C4A, SRRM2, INTS1, ZNF592, GAA, ABCD1, MINK1, WDR81, POR, BLTP2, ATRN, CHMP4B, TRIM25, ZDHHC5, MOGS, GRINA,
NIBAN2, AKT1, TMEM127, ZSWIM8, DAG1, PPP1R12C, SRCAP, SLC38A10, ISY1-RAB43, STRN4, TJP2, CHPF2, HTT, PHRF1, SLC39A7, SCARB1, DVL3, TMBIM1, CLUH, RRBP1, PTPN23, NACC1, RAD23B, ATXN7L3, NAGLU,
NECTIN2, KHNYN, TBX3, SLC39A14, DNM2, CNOT12, HUWE1, PBX2, LAMB2, APH1A, SKI, WDR1, TMEM259, EPHX1, ERGIC1, U2AF2, DDB1, UBR4, RAB35, MYH9, GCN1, MAFK, SUPT6H, CTNNA1, TNS3,
GAK, COL18A1, BCAR1, FOSL2, RAPGEF1, RP11-958N24.1, CLPTM1, TFE3, TBC1D9B, ANKRD52, LRP1, TRAF7, BAG6, ABL1, PNPLA6, FAM120A, TLN1, NOTCH2, TTYH3, ARHGEF11, NOMO1, PRRC2A, CYP11A1, GNB1, C4B,
RUSF1, SZRD1, PRPF8, TRRAP, EIF4G1, TGOLN2, ARFGEF2, PRKCSH, GANAB, LRP5, ATXN2L, ADIPOR2, FBRS, LAMP1, APLP2, TRAPPC10, CTNND1, CLCN7, SNX33, ACTN4, LASP1, CMTR1, GNB2, GNS, MGAT4B,
ANAPC2, MGAT1, MLEC, CENPB, TAOK2, ZC3H7B, TM9SF4, KDM5C, SLC26A1, FLII, SURF4, TRIP12, OGFR, NOP9, SEPTIN9, LRP10, FURIN, NUCB1, SBF1, IGF2R, ERF, PLCG1, PLXNB2, MYO9B, SDF4,
DLST, MYO1C, UPF1, CIC, P4HB, CCAR2, PCNX3, ARHGAP35, TPCN1, ECE1, AP3D1, STAR, PLEKHM2, SEC16A, REXO1, KCNQ1, GPR107, NFE2L1, INF2, GTF3C1, SPTBN1, NID1, HDLBP, FGFRL1, NR5A1
